Cell type: M1 macrophage, Brain, Lung Cancer
Species: Mus musculus
Database: CellMarker 2.0
Cell Ontology: CL:0000863
Papers: Nicotine promotes brain metastasis by polarizing microglia and suppressing innate immune function. The Journal of experimental medicine 2020 (PMID 32496556)
Tissue: Brain
Condition: Lung Cancer

Marker genes (2):
- Iba1 (induction of brown adipocytes 1): experiment (PMID 32496556)
- Adgre1 (adhesion G protein-coupled receptor E1): reported as F4/80; experiment (PMID 32496556)
